abnormal heart rate
Mus musculus (genes given as human orthologs), Harmonizome dataset MPO Gene-Phenotype Associations

greater than or fewer than average resting heart beats per minute, usually measured by the number of times the heart ventricles contract per unit of time, usually per minute (Mammalian Phenotype Ontology, MP_0001629)

Link: http://www.informatics.jax.org/searches/Phat.cgi?id=MP:0001629
Set type: phenotype
Association: gene-phenotype associations from phenotyping studies of knockout mice
Measurement: association by various assays depending on phenotype

Genes (146):
- ACADVL (acyl-CoA dehydrogenase very long chain)
- ACE (angiotensin I converting enzyme)
- ACE2 (angiotensin converting enzyme 2)
- ADCY10 (adenylate cyclase 10)
- ADIPOQ (adiponectin, C1Q and collagen domain containing)
- ADORA2A (adenosine A2a receptor)
- ADORA2B (adenosine A2b receptor)
- ADRA1A (adrenoceptor alpha 1A)
- ADRA1B (adrenoceptor alpha 1B)
- ADRA2A (adrenoceptor alpha 2A)
- ADRB2 (adrenoceptor beta 2)
- AGTR1 (angiotensin II receptor type 1)
- AGTR2 (angiotensin II receptor type 2)
- AKAP10 (A-kinase anchoring protein 10)
- ANK2 (ankyrin 2)
- ARID1A (AT-rich interaction domain 1A)
- ARL6 (ARF like GTPase 6)
- ARRB1 (arrestin beta 1)
- ASPH (aspartate beta-hydroxylase)
- AVPR1A (arginine vasopressin receptor 1A)
- BBS1 (Bardet-Biedl syndrome 1)
- BMAL1 (basic helix-loop-helix ARNT like 1)
- BMP10 (bone morphogenetic protein 10)
- BRAF (B-Raf proto-oncogene, serine/threonine kinase)
- CACNA1B (calcium voltage-gated channel subunit alpha1 B)
- CACNA1C (calcium voltage-gated channel subunit alpha1 C)
- CACNA1D (calcium voltage-gated channel subunit alpha1 D)
- CACNA1G (calcium voltage-gated channel subunit alpha1 G)
- CACNA2D2 (calcium voltage-gated channel auxiliary subunit alpha2delta 2)
- CALCB (calcitonin related polypeptide beta)
- CASQ2 (calsequestrin 2)
- CD47 (CD47 molecule)
- CDH23 (cadherin related 23)
- CHRM2 (cholinergic receptor muscarinic 2)
- CHRM4 (cholinergic receptor muscarinic 4)
- CLOCK (clock circadian regulator)
- CYP19A1 (cytochrome P450 family 19 subfamily A member 1)
- DDAH1 (dimethylarginine dimethylaminohydrolase 1)
- DDC (dopa decarboxylase)
- DLL1 (delta like canonical Notch ligand 1)
- DRD2 (dopamine receptor D2)
- EFNA1 (ephrin A1)
- EGFR (epidermal growth factor receptor)
- EPAS1 (endothelial PAS domain protein 1)
- EPHA3 (EPH receptor A3)
- FFAR3 (free fatty acid receptor 3)
- FKBP1B (FKBP prolyl isomerase 1B)
- FOXP1 (forkhead box P1)
- GBE1 (1,4-alpha-glucan branching enzyme 1)
- GJA1 (gap junction protein alpha 1)
- GJA5 (gap junction protein alpha 5)
- GLA (galactosidase alpha)
- GNAI2 (G protein subunit alpha i2)
- HCN4 (hyperpolarization activated cyclic nucleotide gated potassium channel 4)
- HCRT (hypocretin neuropeptide precursor)
- HDAC2 (histone deacetylase 2)
- HEY2 (hes related family bHLH transcription factor with YRPW motif 2)
- HIF1AN (hypoxia inducible factor 1 subunit alpha inhibitor)
- IDUA (alpha-L-iduronidase)
- IER3 (immediate early response 3)
- IGHMBP2 (immunoglobulin mu DNA binding protein 2)
- IRAG1 (inositol 1,4,5-triphosphate receptor associated 1)
- ITGB3 (integrin subunit beta 3)
- JUP (junction plakoglobin)
- KCNA1 (potassium voltage-gated channel subfamily A member 1)
- KCNE3 (potassium voltage-gated channel subfamily E regulatory subunit 3)
- KCNH2 (potassium voltage-gated channel subfamily H member 2)
- KCNJ3 (potassium inwardly rectifying channel subfamily J member 3)
- KCNJ5 (potassium inwardly rectifying channel subfamily J member 5)
- KEL (Kell metallo-endopeptidase (Kell blood group))
- KL (klotho)
- LAMA4 (laminin subunit alpha 4)
- LEPR (leptin receptor)
- LHX1 (LIM homeobox 1)
- LMNA (lamin A/C)
- MC2R (melanocortin 2 receptor)
- MCHR1 (melanin concentrating hormone receptor 1)
- MEF2A (myocyte enhancer factor 2A)
- MGP (matrix Gla protein)
- MPV17 (mitochondrial inner membrane protein MPV17)
- MTA1 (metastasis associated 1)
- MYL7 (myosin light chain 7)
- NCOR1 (nuclear receptor corepressor 1)
- NDUFS4 (NADH:ubiquinone oxidoreductase subunit S4)
- NEDD4L (NEDD4 like E3 ubiquitin protein ligase)
- NHLH1 (nescient helix-loop-helix 1)
- NOS1 (nitric oxide synthase 1)
- NOS3 (nitric oxide synthase 3)
- NPAS2 (neuronal PAS domain protein 2)
- NPPA (natriuretic peptide A)
- NPY1R (neuropeptide Y receptor Y1)
- NRG1 (neuregulin 1)
- NTF3 (neurotrophin 3)
- NUCB2 (nucleobindin 2)
- PDC (phosducin)
- PIK3C3 (phosphatidylinositol 3-kinase catalytic subunit type 3)
- PIK3CB (phosphatidylinositol-4,5-bisphosphate 3-kinase catalytic subunit beta)
- PNPLA2 (patatin like domain 2, triacylglycerol lipase)
- POPDC1 (popeye domain cAMP effector 1)
- POPDC2 (popeye domain cAMP effector 2)
- PPARG (peroxisome proliferator activated receptor gamma)
- PPARGC1A (PPARG coactivator 1 alpha)
- PPARGC1B (PPARG coactivator 1 beta)
- PRKAR1A (protein kinase cAMP-dependent type I regulatory subunit alpha)
- PTGER1 (prostaglandin E receptor 1)
- PTS (6-pyruvoyltetrahydropterin synthase)
- PZP (PZP alpha-2-macroglobulin like)
- RAPGEF4 (Rap guanine nucleotide exchange factor 4)
- REN (renin)
- RGS5 (regulator of G protein signaling 5)
- RGS6 (regulator of G protein signaling 6)
- RNLS (renalase, FAD dependent amine oxidase)
- ROCK1 (Rho associated coiled-coil containing protein kinase 1)
- RXRA (retinoid X receptor alpha)
- RYR2 (ryanodine receptor 2)
- SCN10A (sodium voltage-gated channel alpha subunit 10)
- SCN1A (sodium voltage-gated channel alpha subunit 1)
- SCN5A (sodium voltage-gated channel alpha subunit 5)
- SFRP2 (secreted frizzled related protein 2)
- SH3PXD2B (SH3 and PX domains 2B)
- SHOX2 (SHOX homeobox 2)
- SLC30A5 (solute carrier family 30 member 5)
- SLC4A1 (solute carrier family 4 member 1 (Diego blood group))
- SLC4A7 (solute carrier family 4 member 7)
- SLC6A2 (solute carrier family 6 member 2)
- SLC8A1 (solute carrier family 8 member A1)
- SMN1 (survival of motor neuron 1, telomeric)
- SOX4 (SRY-box transcription factor 4)
- SP4 (Sp4 transcription factor)
- SPP1 (secreted phosphoprotein 1)
- SYNE1 (spectrin repeat containing nuclear envelope protein 1)
- TBX3 (T-box transcription factor 3)
- TBX5 (T-box transcription factor 5)
- TEAD1 (TEA domain transcription factor 1)
- TGFB1 (transforming growth factor beta 1)
- TH (tyrosine hydroxylase)
- THBS1 (thrombospondin 1)
- THRA (thyroid hormone receptor alpha)
- THRB (thyroid hormone receptor beta)
- TPH1 (tryptophan hydroxylase 1)
- UBE3B (ubiquitin protein ligase E3B)
- VAV2 (vav guanine nucleotide exchange factor 2)
- VAV3 (vav guanine nucleotide exchange factor 3)
- VEGFA (vascular endothelial growth factor A)
- ZFPM2 (zinc finger protein, FOG family member 2)
- ZRANB2 (zinc finger RANBP2-type containing 2)
